Organism: Homo sapiens
Source: Human Phenotype Ontology gene annotations

Genes with this phenotype in their diseases (5):
- TGM1 (transglutaminase 1): Acral self-healing collodion baby (ORPHA:281127, very frequent)
- RNF13 (ring finger protein 13): RNF13-related severe early-onset epileptic encephalopathy (ORPHA:544503, occasional)
- PLAA (phospholipase A2 activating protein): PLAA-associated neurodevelopmental disorder (ORPHA:521426, frequent); neurodevelopmental disorder with progressive microcephaly, spasticity, and brain anomalies (OMIM:617527, 4/7)
- RBM8A (RNA binding motif protein 8A): thrombocytopenia-absent radius syndrome (OMIM:274000, 1/26)
- ZNHIT3 (zinc finger HIT-type containing 3): PEHO syndrome (OMIM:260565)

Phenotype: Edema of the dorsum of feet
An abnormal accumulation of fluid beneath the skin on the back of the feet.
Identifier: HP:0012098
Synonyms: Edema of dorsum of feet; Oedema of dorsum of feet; Oedema of the dorsum of feet
Parent terms: is a Pedal edema
